# Congenital Hand Deformities

Organism: Homo sapiens
Source: Rat Genome Database disease ontology annotations
Evidence codes: EXP inferred from experiment; IAGP association of genotype and phenotype

Alterations or deviations from normal shape or size which result in a disfigurement of the hand occurring at or before birth.

Genes annotated directly (11):
- ADAMTSL2 (ADAMTS like 2): EXP from CTD PMID:18677313
- EP300 (EP300 lysine acetyltransferase): IAGP from ClinVar PMID:25741868
- HOXA13 (homeobox A13): IAGP PMID:9020844
- L1CAM (L1 cell adhesion molecule): EXP from CTD PMID:7920660
- LMNA (lamin A/C): EXP from CTD PMID:15996213
- OGT (O-linked N-acetylglucosamine (GlcNAc) transferase): IAGP from ClinVar PMID:25741868
- PAX3 (paired box 3): EXP from CTD PMID:14556253
- PTHLH (parathyroid hormone like hormone): EXP from CTD PMID:20170896
- SOX9 (SRY-box transcription factor 9): EXP from CTD PMID:19639023
- TFAP2B (transcription factor AP-2 beta): EXP from CTD PMID:10802654
- TP63 (tumor protein p63): EXP from CTD PMID:11462173

Further genes annotated to more specific terms (83):
NOG, SH3PXD2B, SPECC1L-ADORA2A, CLCF1, OPA1, SETBP1, SALL4, ROR2, SMARCA4, FAT4, TPM2, ARID2, MID1, DPF2, INTS1, TGDS, FGF16, CHD7, SOX4, SPECC1L, ARSL, BHLHA9, LTBP3, BICRA, KCNH1,
PTH1R, FGD1, MET, ARID1A, FGFR1, NSD1, HYLS1, SALL1, BCL10, WNT7A, GJB2, KYNU, SMARCC2, TBC1D24, CDH11, LOC107988032, GIGYF1, SOX11, CRLF1, KDM8, MYBPC1, OFD1, SMARCE1, ARID1B, KCNN3,
NOD2, GALNT13, ATP6V1B2, RBBP8, EIF4A3, EZH2, FGFR3, SMARCD1, CDH3, SMARCA2, PDE4D, MYL11, PRG4, TRPS1, DCHS1, KIF7, SMARCB1, CDH1, LMBR1, PLIN4, DLX5, HOXD13, CNTNAP1, GDF5, ATP6V1C1,
MAP3K7, SMAD4, PIEZO2, FBLN1, MGP, FANCE, FLNA, KLHL7

Identifier: DOID:9004795
Synonyms: Congenital Hand Deformity
Parent terms: is a Congenital Upper Extremity Deformities; is a Hand Deformities
Child terms with annotated genes: acheiropody (1); hydrolethalus syndrome (2); tarsal-carpal coalition syndrome (1); Van Maldergem syndrome (3); cold-induced sweating syndrome (4); hand-foot-genital syndrome (1); ectrodactyly, ectodermal dysplasia, and cleft lip-palate syndrome 3 (1); Schinzel-Giedion syndrome (1); trichorhinophalangeal syndrome type III (1); Teebi hypertelorism syndrome (4); Catel Manzke syndrome (2); split hand-foot malformation 1 with sensorineural hearing loss (1); Fuhrmann syndrome (1); camptodactyly-arthropathy-coxa vara-pericarditis syndrome (1); brachydactyly type E1 (2); brachydactyly type E2 (1); camptodactyly-tall stature-scoliosis-hearing loss syndrome (1); Vohwinkel syndrome (1); Laurin-Sandrow syndrome (1); IVIC syndrome (1); distal arthrogryposis type 1 (5); distal arthrogryposis type 3 (1); DOORS syndrome (4); ectodermal dysplasia, ectrodactyly, and macular dystrophy syndrome (1); Eiken syndrome (1); otopalatodigital syndrome spectrum disorder (5); syndactyly type 8 (1); Aarskog syndrome (1); terminal osseous dysplasia (1); Weaver syndrome (2); Coffin-Siris syndrome (18); Growth Mental Deficiency Syndrome of Myhre (2); Triphalangeal Thumb (5); Distal Symphalangism (3); Synpolydactyly 2 (1); Metaphyseal Acroscyphodysplasia (1); Keutel Syndrome (1); Heart-Hand Syndrome, Slovenian Type (1); Complex Camptosynpolydactyly (1); Richieri Costa-Pereira Syndrome (1); Zimmerman Laband Syndrome (4); Holoprosencephaly, Ectrodactyly, and Bilateral Cleft Lip/Palate (1); Microcephaly with Mental Retardation and Digital Anomalies (1)
